Set: PE(20:3(8Z,11Z,14Z)/P-18:1(11Z))
Species: Homo sapiens
Database: Harmonizome dataset HMDB Metabolites of Enzymes
Link: http://www.hmdb.ca/metabolites/HMDB09380
Set type: metabolite
Association: protein-metabolite associations by manual literature curation
Measurement: association by literature curation

Genes (42):
- ATP10A (ATPase phospholipid transporting 10A (putative))
- PEBP4 (phosphatidylethanolamine binding protein 4)
- ATP10B (ATPase phospholipid transporting 10B (putative))
- PLA2G10 (phospholipase A2 group X)
- PLSCR4 (phospholipid scramblase 4)
- PLA2G2E (phospholipase A2 group IIE)
- ABHD4 (abhydrolase domain containing 4, N-acyl phospholipase B)
- ATP11B (ATPase phospholipid transporting 11B (putative))
- PLSCR3 (phospholipid scramblase 3)
- PLD1 (phospholipase D1)
- ATP9A (ATPase phospholipid transporting 9A)
- ATP8B1 (ATPase phospholipid transporting 8B1)
- ATP8A1 (ATPase phospholipid transporting 8A1)
- PLSCR1 (phospholipid scramblase 1)
- ATP8A2 (ATPase phospholipid transporting 8A2)
- PEBP1 (phosphatidylethanolamine binding protein 1)
- ATP11A (ATPase phospholipid transporting 11A)
- PLA2G2D (phospholipase A2 group IID)
- PLA2G6 (phospholipase A2 group VI)
- ATP8B4 (ATPase phospholipid transporting 8B4 (putative))
- PISD (phosphatidylserine decarboxylase)
- PLA2G1B (phospholipase A2 group IB)
- PLD3 (phospholipase D family member 3)
- PLSCR5 (phospholipid scramblase family member 5)
- PLA2G12B (phospholipase A2 group XIIB)
- ATP8B3 (ATPase phospholipid transporting 8B3)
- ATP8B2 (ATPase phospholipid transporting 8B2)
- NAPEPLD (N-acyl phosphatidylethanolamine phospholipase D)
- PLSCR2 (phospholipid scramblase 2)
- PLA2G2F (phospholipase A2 group IIF)
- PLD4 (phospholipase D family member 4)
- PLA2G3 (phospholipase A2 group III)
- ATP11C (ATPase phospholipid transporting 11C (ATP11C blood group))
- PLA2G5 (phospholipase A2 group V)
- ATP10D (ATPase phospholipid transporting 10D (putative))
- PLA2G4B (phospholipase A2 group IVB)
- PEMT (phosphatidylethanolamine N-methyltransferase)
- PLA2G4A (phospholipase A2 group IVA)
- PLTP (phospholipid transfer protein)
- PLD2 (phospholipase D2)
- SELENOI (selenoprotein I)
- CEPT1 (choline/ethanolamine phosphotransferase 1)
